# gamma-tubulin complex localization

Organism: Aspergillus nidulans FGSC A4
Source: Gene Ontology annotations
Aspect: biological process
Evidence codes: IEA electronic annotation

Any process in which a gamma-tubulin complex is transported to, or maintained in, a specific location.

Genes annotated directly (1):
- AN1361: involved in, IEA

Identifier: GO:0033566
Synonyms: establishment and maintenance of gamma-tubulin complex localization; gamma-tubulin complex localisation
Parent terms: is a protein-containing complex localization
